# vesicle fusion with Golgi apparatus

Organism: Drosophila melanogaster
Source: Gene Ontology annotations
Aspect: biological process
Evidence codes: IBA biological aspect of ancestor; IEA electronic annotation; ISS sequence or structural similarity

The joining of the lipid bilayer membrane around a vesicle to the lipid bilayer membrane around the Golgi.

Genes annotated directly (2):
- Vti1a (Vesicle transport through interaction with t-SNAREs 1a): involved in, ISS; IBA
- p115 (p115): involved in, IEA

Genes annotated directly: involved in, IBA (4):
- Yip1d1 (Yip1 domain-containing 1)
- Bet1 (Blocked early in transport 1)
- Vamp7 (Vesicle-associated membrane protein 7)
- Sec22 (Secretory 22)

Identifier: GO:0048280
Parent terms: is a vesicle fusion; is a Golgi organization; part of Golgi vesicle transport
